Organism: Caenorhabditis elegans
Source: WormEnrichr library GO Cellular Component 2018
Set type: genes annotated to a Gene Ontology cellular component

Genes (10):
- glr-1 (Glutamate receptor 1)
- glr-2 (Glutamate receptor 2)
- glr-7 (GLutamate Receptor family (AMPA))
- nmr-1 (LITAF domain-containing protein)
- stg-1 (STarGazin (mammalian calcium channel) homolog)
- stg-2 (STarGazin (mammalian calcium channel) homolog)
- tax-2 (Cyclic nucleotide-binding domain-containing protein)
- tax-4 (Cyclic nucleotide-gated channel)
- unc-68 (Ryanodine receptor)
- unc-80 (Protein unc-80)

Set: cation channel complex (GO:0034703)
